Organism: Mus musculus
Source: Mouse Genome Informatics, Mammalian Phenotype annotations of single-gene genotypes

Genes whose perturbation gives this phenotype (3):
- Cyp27a1 (cytochrome P450, family 27, subfamily a, polypeptide 1): Cyp27a1<tm1Elt>/Cyp27a1<tm1Elt> PMID:9614081
- Galnt3 (polypeptide N-acetylgalactosaminyltransferase 3): Galnt3<tcal>/Galnt3<tcal> PMID:22912827
- Kl (klotho): Kl<ecalc1>/Kl<ecalc1> PMID:25860694

Phenotype: increased vitamin D level
greater level of vitamin D, any of a group of related, fat-soluble compounds that are derived from delta-5,7 steroids and play a central role in calcium metabolism; specific forms of vitamin D include calciferol (ergocalciferol; vitamin D2) and cholecalciferol (calciol; vitamin D3)
Identifier: MP:0012337
Parent terms: is a abnormal vitamin D level; is a increased sterol level
